TUBB6
Homo sapiens, miEAA, NPInter mature

microRNAs (28):
hsa-miR-1302, hsa-miR-656-3p, hsa-miR-3166, hsa-miR-338-3p, hsa-miR-1285-3p, hsa-miR-944, hsa-miR-448, hsa-miR-15b-3p, hsa-miR-612, hsa-miR-514a-3p, hsa-miR-450b-3p, hsa-miR-766-3p, hsa-miR-377-3p, hsa-miR-126-3p, hsa-miR-16-2-3p, hsa-miR-4329, hsa-miR-217-5p, hsa-miR-450a-5p, hsa-miR-548u, hsa-miR-22-3p, hsa-miR-452-3p, hsa-miR-664a-3p, hsa-miR-607, hsa-miR-532-3p, hsa-miR-124-3p,
hsa-miR-205-3p, hsa-miR-411-3p, hsa-miR-196a-3p
